Organism: Homo sapiens
Source: Harmonizome dataset DrugBank Drug Targets
Set type: drug
Association: protein-drug associations by manual literature curation
Measurement: association by literature curation

Genes (3):
PTGS2 PTGS1 CYP2C8

Gene set: Mefenamic acid
An aminobenzoic acid that is anthranilic acid in which one of the hydrogens attached to the nitrogen is replaced by a 2,3-dimethylphenyl group. Although classed as a non-steroidal anti-inflammatory drug, its anti-inflammatory properties are considered to be minor. It is used to relieve mild to moderate pain, including headaches, dental pain, osteoarthritis and rheumatoid arthritis. (Chemical Entities of Biological Interest Ontology, CHEBI_6717)
Link: http://www.drugbank.ca/drugs/DB00784
